microRNA set: GO0045600 positive regulation of fat cell differentiation
Species: Homo sapiens
Database: miEAA, miRWalk GO mature

microRNAs (56):
- hsa-miR-130b-3p
- hsa-miR-451a
- hsa-miR-1226-3p
- hsa-miR-193b-3p
- hsa-miR-545-3p
- hsa-let-7e-5p
- hsa-miR-215-5p
- hsa-miR-331-3p
- hsa-miR-29a-3p
- hsa-miR-34b-5p
- hsa-miR-26b-5p
- hsa-miR-18a-5p
- hsa-miR-378a-5p
- hsa-miR-20b-5p
- hsa-miR-181a-5p
- hsa-miR-122-5p
- hsa-miR-27b-3p
- hsa-miR-130a-3p
- hsa-miR-138-5p
- hsa-miR-203a-3p
- hsa-miR-193a-5p
- hsa-miR-25-3p
- hsa-miR-218-5p
- hsa-miR-182-5p
- hsa-miR-302a-3p
- hsa-miR-9-5p
- hsa-miR-200b-3p
- hsa-miR-192-5p
- hsa-miR-149-3p
- hsa-miR-15a-5p
- hsa-miR-19b-3p
- hsa-miR-155-5p
- hsa-miR-630
- hsa-miR-125b-5p
- hsa-miR-204-5p
- hsa-miR-148b-3p
- hsa-miR-1-3p
- hsa-miR-98-5p
- hsa-miR-502-3p
- hsa-miR-92a-3p
- hsa-miR-221-3p
- hsa-miR-302c-3p
- hsa-miR-16-5p
- hsa-miR-326
- hsa-miR-103a-3p
- hsa-miR-124-3p
- hsa-miR-129-5p
- hsa-miR-143-3p
- hsa-miR-302b-3p
- hsa-miR-30b-5p
- hsa-miR-30a-5p
- hsa-miR-302d-3p
- hsa-miR-335-5p
- hsa-miR-744-5p
- hsa-miR-185-5p
- hsa-miR-378a-3p
